Organism: Homo sapiens
Source: ChIP-Atlas target genes
Method: ChIP-seq peaks within 1 kb of the transcription start site, averaged over public experiments; at most 1,000 genes are listed

Genes ranked by mean peak score (17):
MTRNR2L8 MTRNR2L2 RGPD2 RGPD1 MTRNR2L9 MTRNR2L1 SCML1 CNTNAP1 CCR10 TMEM216 MTRNR2L6 MTIF2 SELENOP MTRNR2L10 ATXN2L SDR42E2 LIMS2

Factor: SRSF9 (serine and arginine rich splicing factor 9)
